Bartter disease type 4A
Rattus norvegicus, Alliance of Genome Resources disease annotations

A Bartter disease that has material basis in homozygous or compound heterozygous mutation in the BSND gene on chromosome 1p32.

Identifier: DOID:0110145
Synonyms: BARTS4A; Bartter syndrome type 4A; BARTTER SYNDROME, TYPE 4A, NEONATAL, WITH SENSORINEURAL DEAFNESS; BSND; BSND-RELATED CONDITION
Parent terms: is a sensorineural hearing loss; is a Bartter disease
Evidence codes: IEA electronic annotation

Associated genes (1):
- Bsnd (barttin CLCNK type accessory subunit beta): implicated via orthology, IEA based on BSND (Hsa), Bsnd (Mmu)
